autosomal recessive intellectual developmental disorder 18
Danio rerio, Alliance of Genome Resources disease annotations

An autosomal recessive intellectual developmental disorder that is characterized by impaired intellectual development with or without epilepsy and that has material basis in homozygous or compound heterozygous mutation in the MED23 gene on chromosome 6q23.

Identifier: DOID:0081190
Synonyms: Intellectual developmental disorder, autosomal recessive 18, with or without epilepsy; INTELLECTUAL DISABILITY, AUTOSOMAL RECESSIVE 18; MED23-RELATED CONDITION; Mental Retardation, Autosomal Recessive 18; MRT18
Parent terms: is a autosomal recessive intellectual developmental disorder
Evidence codes: IEA electronic annotation

Associated genes (1):
- med23 (mediator complex subunit 23): implicated via orthology, IEA based on MED23 (Hsa)
